Pathway: PTK6 Regulates RHO GTPases, RAS GTPase and MAP kinases
Species: Rattus norvegicus
Database: Reactome, Enrichment Map gene sets
Identifier: 10186717
Note: members projected from human orthologs

Genes (13):
Nras, Hras, Pxn, Bcar1, Crk, Arhgap35, Kras, Ptk6, Rasa1, Rac1, Rhoa, Elmo1, Elmo2
